microRNA set: KDM1A
Species: Homo sapiens
Database: miEAA, TransmiR Transcription factors precursor

microRNAs (251):
hsa-mir-7854, hsa-mir-6799, hsa-mir-6866, hsa-mir-1207, hsa-mir-6728, hsa-mir-4685, hsa-mir-6805, hsa-mir-7845, hsa-mir-4487, hsa-mir-4757, hsa-mir-4646, hsa-mir-3064, hsa-mir-6791, hsa-mir-1205, hsa-mir-2467, hsa-mir-10398, hsa-mir-6749, hsa-mir-4781, hsa-mir-6812, hsa-mir-765, hsa-mir-8057, hsa-mir-4441, hsa-mir-3686, hsa-mir-1290, hsa-mir-23a,
hsa-mir-10394, hsa-mir-1304, hsa-mir-6835, hsa-mir-2355, hsa-mir-324, hsa-mir-6893, hsa-mir-6878, hsa-mir-1243, hsa-mir-548e, hsa-mir-6859-1, hsa-mir-6081, hsa-mir-6077, hsa-mir-151a, hsa-mir-6753, hsa-mir-3652, hsa-mir-24-2, hsa-mir-1206, hsa-mir-4639, hsa-mir-3651, hsa-mir-1538, hsa-mir-6877, hsa-mir-4482, hsa-mir-3939, hsa-mir-6750, hsa-mir-3675,
hsa-mir-4519, hsa-mir-7106, hsa-mir-30a, hsa-mir-5581, hsa-mir-378e, hsa-mir-12136, hsa-mir-647, hsa-mir-5047, hsa-mir-6783, hsa-mir-1288, hsa-mir-28, hsa-mir-1914, hsa-mir-4706, hsa-mir-636, hsa-mir-4683, hsa-mir-4782, hsa-mir-3912, hsa-mir-4485, hsa-mir-548p, hsa-mir-3198-2, hsa-mir-1244-1, hsa-mir-3680-2, hsa-let-7i, hsa-mir-548aa-2, hsa-mir-6529,
hsa-mir-6766, hsa-mir-4774, hsa-mir-6762, hsa-mir-4720, hsa-mir-935, hsa-mir-1302-11, hsa-mir-6863, hsa-mir-4681, hsa-mir-4449, hsa-mir-3677, hsa-mir-148b, hsa-mir-145, hsa-mir-218-1, hsa-mir-4766, hsa-mir-27b, hsa-mir-30c-1, hsa-mir-6807, hsa-mir-23b, hsa-mir-4800, hsa-mir-5091, hsa-mir-335, hsa-mir-1181, hsa-mir-5697, hsa-mir-21, hsa-mir-630,
hsa-mir-4315-2, hsa-mir-940, hsa-mir-4523, hsa-mir-6806, hsa-mir-937, hsa-mir-6872, hsa-mir-1292, hsa-mir-4669, hsa-mir-7111, hsa-mir-4496, hsa-mir-7851, hsa-mir-548aw, hsa-mir-4521, hsa-mir-922, hsa-mir-663a, hsa-mir-1302-2, hsa-mir-10392, hsa-mir-4308, hsa-mir-556, hsa-mir-1302-3, hsa-mir-6775, hsa-mir-4422, hsa-mir-1825, hsa-mir-6755, hsa-mir-6825,
hsa-mir-5698, hsa-mir-4644, hsa-mir-4469, hsa-mir-4440, hsa-mir-6508, hsa-mir-555, hsa-mir-6848, hsa-mir-6844, hsa-mir-3944, hsa-mir-24-1, hsa-mir-3614, hsa-mir-6871, hsa-mir-3615, hsa-mir-3128, hsa-mir-5089, hsa-mir-4651, hsa-mir-1204, hsa-mir-4738, hsa-mir-581, hsa-mir-3662, hsa-mir-194-1, hsa-mir-7-3, hsa-mir-4638, hsa-mir-5001, hsa-mir-10397,
hsa-mir-5189, hsa-mir-4729, hsa-mir-6861, hsa-mir-4786, hsa-mir-4525, hsa-mir-4504, hsa-mir-1291, hsa-mir-200c, hsa-mir-3654, hsa-mir-6832, hsa-mir-4668, hsa-mir-6733, hsa-mir-4530, hsa-mir-3122, hsa-mir-5011, hsa-mir-6504, hsa-mir-5087, hsa-mir-6745, hsa-let-7g, hsa-mir-3191, hsa-mir-4754, hsa-mir-30e, hsa-mir-6515, hsa-mir-614, hsa-mir-4695,
hsa-mir-3143, hsa-mir-8082, hsa-mir-425, hsa-mir-2278, hsa-mir-548s, hsa-mir-1248, hsa-mir-4721, hsa-mir-762, hsa-mir-181b-1, hsa-mir-943, hsa-mir-217, hsa-mir-4420, hsa-mir-1302-10, hsa-mir-4648, hsa-mir-6748, hsa-mir-6125, hsa-mir-620, hsa-mir-639, hsa-mir-3618, hsa-mir-1238, hsa-mir-7110, hsa-mir-6800, hsa-mir-7974, hsa-mir-9898, hsa-mir-3121,
hsa-mir-3124, hsa-mir-3157, hsa-mir-6867, hsa-mir-6821, hsa-mir-10393, hsa-mir-4289, hsa-mir-4515, hsa-mir-5088, hsa-mir-6810, hsa-mir-4684, hsa-mir-3193, hsa-mir-554, hsa-mir-4654, hsa-mir-568, hsa-mir-5188, hsa-mir-10396a, hsa-mir-1306, hsa-mir-3138, hsa-mir-4448, hsa-mir-6840, hsa-mir-7705, hsa-mir-215, hsa-mir-6855, hsa-mir-760, hsa-mir-6758,
hsa-mir-641, hsa-mir-3908, hsa-mir-4736, hsa-mir-1293, hsa-mir-3189, hsa-mir-586, hsa-mir-5695, hsa-mir-320a, hsa-mir-4803, hsa-mir-4663, hsa-mir-33a, hsa-mir-6859-3, hsa-mir-3648-2, hsa-mir-5584, hsa-mir-6514, hsa-mir-6856, hsa-mir-4452, hsa-mir-4771-2, hsa-mir-4751, hsa-mir-1343, hsa-mir-4677, hsa-mir-27a, hsa-mir-4745, hsa-mir-181a-1, hsa-mir-3181,
hsa-mir-191
